# TG(18:1(11Z)/24:1(15Z)/18:4(6Z,9Z,12Z,15Z))

Organism: Homo sapiens
Source: Harmonizome dataset HMDB Metabolites of Enzymes
Set type: metabolite
Association: protein-metabolite associations by manual literature curation
Measurement: association by literature curation

Genes (34):
APOA1, APOA4, APOA5, APOB, APOC3, APOE, CD36, CEL, CES1, CETP, CPT1A, CPT1B, CPT2, DGAT1, DGAT2, LIPA, LIPC, LIPE, LIPF, LIPG, LPL, MGLL, MOGAT1, MOGAT2, MOGAT3,
MTTP, P4HB, PLB1, PNLIP, PNLIPRP1, PNLIPRP2, PNPLA3, PNPLA4, SLC27A1

Link: http://www.hmdb.ca/metabolites/HMDB49381
